Gene set: selective autophagy (GO:0061912)
Species: Caenorhabditis elegans
Database: WormEnrichr library GO Biological Process AutoRIF Predicted zscore
Set type: genes predicted for the term from their co-expression with genes already linked to it

Genes (200):
abcf-2, adr-1, ain-2, alg-2, ama-1, arrd-4, asd-1, atf-7, atg-13, atg-18, atg-2, atg-7, B0228.6, B0511.6, baz-2, bet-2, byn-1, C01G6.3, C16A3.6, C18E3.3, C24A8.6, C33A11.2, C35E7.5, C39B5.2, cam-1,
capg-1, cbp-1, cdc-14, cdc-25.2, cdl-1, cec-5, cec-8, cfim-2, chd-3, chd-7, chdp-1, cht-1, cit-1.2, cls-3, cnt-2, coh-1, cpt-1, csk-1, daf-1, daf-3, dct-1, ddx-17, dip-2, dohh-1, dpy-21,
dpy-27, dpy-28, EEED8.15, efk-1, efn-4, egl-27, elks-1, emb-5, epg-7, F16B12.6, F18C5.10, F26F12.3, F38B7.3, F44F1.6, F48F7.6, F53C3.5, F54C8.6, F58D5.5, F59H6.5, fbxc-51, fkh-7, gcy-19, gei-17, gei-4, gem-4,
glh-4, glit-1, gsp-2, hda-1, hel-1, hpk-1, htz-1, inx-3, ipla-2, jmjd-2, K10B3.5, K10C3.4, K12H6.6, lact-4, let-526, lin-12, lin-13, lin-28, lin-49, lin-59, lin-66, lpd-7, lsy-12, M163.1, mab-20,
magi-1, mbk-1, mdt-15, mec-8, memo-1, mep-1, mes-3, mig-38, miz-1, mml-1, mnk-1, mtm-3, myrf-2, nhl-3, nhr-154, nhr-20, nhr-46, nhr-84, nipi-3, nmad-1, nog-1, nosr-1, nrde-3, nsy-1, nud-2,
nurf-1, ogt-1, olrn-1, pbrm-1, pde-2, pek-1, pis-1, pkn-1, pmk-2, pqe-1, pqn-53, pqn-65, ptp-3, pxd-1, pygo-1, R02F2.1, R04E5.8, rbr-2, rpi-2, rrf-2, sax-3, scd-1, sdc-1, sdc-3, sea-2,
set-16, siah-1, skr-1, sli-1, sma-9, smk-1, snx-27, sop-2, spc-1, spr-4, spr-5, spt-5, sup-26, swan-1, swsn-7, T12G3.2, T19H5.4, T24B8.3, T28B11.1, tag-294, tam-1, ten-1, tlk-1, toe-4, top-2,
ubc-25, ubc-3, unc-108, unc-37, unc-40, unc-51, unc-84, vab-1, vab-15, vhp-1, vps-32.1, W05H9.4, wnk-1, xpo-1, Y39G10AR.11, Y43F8B.2, Y43F8C.3, Y44A6C.1, Y75B8A.19, Y79H2A.3, zen-4, zer-1, zfp-1, ZK1053.4, ztf-29
